Organism: Mus musculus
Source: Enrichr library MGI Mammalian Phenotype 2017
Set type: genes associated with a phenotype

Genes (14):
Clock Sult1e1 Timp1 Esr1 Nr1h3 Gprc6a Ncoa1 Nos3 Hoxa5 Cnr1 Inha Gnrh1 Gnrhr Bglap

Gene set: MP:0005182 increased circulating estradiol level
